apigenin
Homo sapiens, DSigDB

Evidence: PubChem bioassay activity

Targets (38):
- PIM2 (Pim-2 proto-oncogene, serine/threonine kinase)
- PPARG (peroxisome proliferator activated receptor gamma): Potency 21.8751 uM; Potency 44.6684 uM
- MAPT (microtubule associated protein tau): Potency 15.8489 uM
- SENP6 (SUMO specific peptidase 6)
- GEM (GTP binding protein overexpressed in skeletal muscle)
- CYP3A4 (cytochrome P450 family 3 subfamily A member 4): Potency 1.2589 uM; Potency 3.1623 uM; Potency 7.9433 uM
- CYP2C19 (cytochrome P450 family 2 subfamily C member 19): Potency 7.9433 uM
- CLK3 (CDC like kinase 3)
- AR (androgen receptor): Ratio Potency (uM) 37.4354 uM; Ratio Potency (uM) 46.8613 uM
- NFE2L2 (NFE2 like bZIP transcription factor 2): Ratio Potency (uM) 22.8368 uM; Potency 24.3365 uM; Potency 33.4915 uM
- BRCA1 (BRCA1 DNA repair associated): Potency 22.3872 uM
- HPGD (15-hydroxyprostaglandin dehydrogenase): Potency 3.5481 uM; Potency 31.6228 uM
- VDR (vitamin D receptor): Potency 48.9722 uM
- TDP1 (tyrosyl-DNA phosphodiesterase 1): Potency 5.1735 uM; Potency 12.9953 uM
- SMN2 (survival of motor neuron 2, centromeric): Potency 14.1254 uM; Potency 22.3872 uM
- SENP8 (SUMO peptidase family member, NEDD8 specific)
- NR0B1 (nuclear receptor subfamily 0 group B member 1)
- STK16 (serine/threonine kinase 16)
- RGS12 (regulator of G protein signaling 12)
- ALOX15 (arachidonate 15-lipoxygenase): Potency 5.0119 uM
- PPARD (peroxisome proliferator activated receptor delta): Potency 17.376 uM
- GNAI1 (G protein subunit alpha i1)
- AKR1C4 (aldo-keto reductase family 1 member C4)
- ESR1 (estrogen receptor 1): Potency 3.9811 uM; Potency 7.8671 uM; Potency 9.7712 uM; Ratio Potency (uM) 10.2915 uM
- SENP7 (SUMO specific peptidase 7)
- GSK3B (glycogen synthase kinase 3 beta): EC50_uM 49.49 uM
- NPSR1 (neuropeptide S receptor 1): Potency 25.1189 uM
- NR3C1 (nuclear receptor subfamily 3 group C member 1): Potency 27.5391 uM; Potency 27.9135 uM; Potency 31.6228 uM
- CYP1A2 (cytochrome P450 family 1 subfamily A member 2)
- HIF1A (hypoxia inducible factor 1 subunit alpha): Potency 12.5893 uM
- AHR (aryl hydrocarbon receptor): AhR Potency (uM) 21.977 uM
- IL1B (interleukin 1 beta)
- ALDH1A1 (aldehyde dehydrogenase 1 family member A1): Potency 1.7783 uM
- POLK (DNA polymerase kappa): Potency 19.9526 uM
- NR1H4 (nuclear receptor subfamily 1 group H member 4): Potency 44.6684 uM
- NR1I2 (nuclear receptor subfamily 1 group I member 2): Potency 31.6228 uM; Potency 44.6684 uM
- PIM1 (Pim-1 proto-oncogene, serine/threonine kinase)
- PRKN (parkin RBR E3 ubiquitin protein ligase): Potency 3.2643 uM; Potency 16.3601 uM
